microRNA set: mir-19
Species: Mus musculus
Database: miEAA, miRBase Family precursor

microRNAs (3):
mmu-mir-19a mmu-mir-19b-1 mmu-mir-19b-2
